diuretic hormone activity
Drosophila melanogaster, Gene Ontology annotations

The action characteristic of a diuretic hormone, a peptide hormone that, upon receptor binding, regulates water balance and fluid secretion.

Identifier: GO:0008613
Parent terms: is a hormone activity
Aspect: molecular function
Evidence codes: IBA biological aspect of ancestor; IDA direct assay; IEA electronic annotation; NAS non-traceable author statement

Genes annotated directly (4):
- Capa (Capability): enables, IDA PMID:11959669
- Dh31 (Diuretic hormone 31): enables, IDA PMID:11316500; IEA; IBA
- Dh44 (Diuretic hormone 44): enables, NAS PMID:11381038
- Lk (Leucokinin): enables, IDA PMID:10574744; NAS PMID:11179818
